sensory perception of mechanical stimulus
Sus scrofa, Gene Ontology annotations

The series of events required for an organism to receive a sensory mechanical stimulus, convert it to a molecular signal, and recognize and characterize the signal. This is a neurological process.

Identifier: GO:0050954
Synonyms: mechanosensory perception; perception of mechanical stimulus
Parent terms: is a sensory perception
Child terms with annotated genes: sensory perception of sound (65); detection of mechanical stimulus involved in sensory perception (14); sensory perception of touch (2)
Aspect: biological process
Evidence codes: IEA electronic annotation

Genes annotated directly (1):
- TMC7 (transmembrane channel like 7): involved in, IEA

Further genes annotated to more specific terms (71):
COL11A1, TSPEAR, EPS8L2, ROR1, SNAI2, OTOF, TMC1, SLC52A3, LRIG2, MIR455, COL1A1, PJVK, LOC106505595, WFS1, TMPRSS3, CEACAM16, PTPRQ, MYO3B, USH1G, TMEM120A, BSND, ATP6V0A4, LHFPL3, CLRN3, CLRN1,
ATP2B2, ADGRV1, NPR2, SLC26A5, CHRNA10, HOXA1, OTOS, MYO7A, ESPNL, USP53, CDC14A, LHFPL4, MIR342, TMEM63B, LHFPL5, LOC100515559, SCN10A, LRIG1, HOMER2, RAB3A, SCN11A, GRXCR2, MYO1A, DCDC2, CEMIP,
P2RX2, STX4, TMC2, COCH, KCNQ1, WHRN, TECTA, ANKRD24, MIR324, MYH1, LRP2, SOD1, CABP4, LRIG3, KCNA1, NIPBL, PCDH15, KIT, CLRN2, USH1C, TRPA1
